Organism: Mus musculus
Source: Enrichr library MGI Mammalian Phenotype 2017
Set type: genes associated with a phenotype

Genes (14):
- Adrb2 (adrenergic receptor, beta 2)
- C2ORF71
- Cacna1f (calcium channel, voltage-dependent, alpha 1F subunit)
- Crx (cone-rod homeobox)
- Fam161a (family with sequence similarity 161, member A)
- Lpcat1 (lysophosphatidylcholine acyltransferase 1)
- Mef2d (myocyte enhancer factor 2D)
- Pde6a (phosphodiesterase 6A, cGMP-specific, rod, alpha)
- Prom1 (prominin 1)
- Sdccag8 (serologically defined colon cancer antigen 8)
- Slc1a3 (solute carrier family 1 (glial high affinity glutamate transporter), member 3)
- Stra6 (stimulated by retinoic acid gene 6)
- Tmem218 (transmembrane protein 218)
- Ush1c (USH1 protein network component harmonin)

Gene list: MP:0012029 abnormal electroretinogram waveform feature
